Organism: Homo sapiens
Source: miEAA, miRWalk Diseases mature

microRNAs (1):
- hsa-miR-24-1-5p

microRNA set: Chromosome Inversion
